positive regulation of cell proliferation by VEGF-activated platelet derived growth factor receptor signaling pathway (GO:0038091)
Mus musculus, miEAA, GO Annotations indirect mature

microRNAs (27):
- mmu-miR-362-3p
- mmu-miR-29b-1-5p
- mmu-miR-20a-5p
- mmu-miR-362-5p
- mmu-miR-223-3p
- mmu-miR-17-3p
- mmu-miR-219a-5p
- mmu-miR-499-5p
- mmu-miR-466i-3p
- mmu-miR-150-5p
- mmu-miR-17-5p
- mmu-miR-381-3p
- mmu-miR-146a-5p
- mmu-miR-126a-3p
- mmu-miR-20b-5p
- mmu-miR-29a-3p
- mmu-miR-106a-5p
- mmu-miR-466f-3p
- mmu-miR-93-5p
- mmu-miR-329-3p
- mmu-miR-16-5p
- mmu-miR-149-5p
- mmu-miR-340-5p
- mmu-miR-539-3p
- mmu-let-7b-5p
- mmu-miR-15a-5p
- mmu-miR-29b-3p
